Organism: Homo sapiens
Source: Harmonizome dataset Reactome Pathways 2024
Set type: pathway
Association: protein-pathway associations from curated pathways
Measurement: association by literature curation

Genes (14):
ANOS1, FGF1, FGF17, FGF2, FGF20, FGF23, FGF4, FGF5, FGF6, FGF8, FGF9, FGFR1, GIPC1, TGFBR3

Gene list: FGFR1c ligand binding and activation
Link: https://reactome.org/PathwayBrowser/#/R-HSA-190373
